Gene set: GOBP_HEART_PROCESS
Species: Homo sapiens
Database: MSigDB 2026.2.Hs, GO biological process
Description: heart process
Exact source: GO:0003015

Members (243):
CALM2, GJD3, TNNC1, SCN1B, FLNA, DMD, ATP2A2, FXYD1, SCN4A, SUMO1, TNNI1, ATP1A2, ATP2A3, ATP1A1, EDNRA, FYN, SHOX2, RYR2, SMAD7, FKBP1B, MIR1-1, CASQ2, IRX3, TNNI2, SOD1,
HSPB7, SCN4B, CACNA2D1, CHRM2, ATP2B2, RAMP3, MIR208A, CTNNA3, RGS4, MIR133A1, EDN3, NPFF, CAV1, PRKACA, AGTR2, AGT, GATA4, ATP1B1, ANK2, PDE4B, RGS2, TBX5, MYL2, CXADR, KCND2,
TMEM65, TRPM4, ISL1, ATP2B1, AVPR1A, HCN3, RANGRF, MIR328, KCNE1, KCNIP2, GJC1, KCNJ12, CLIC2, ADORA1, DSG2, MIR19A, TGFB2, MYL4, AKAP9, NOS1AP, MYBPC3, FGF12, KCNE4, SLC9A1, ZNHIT1,
SLC4A3, ADRA1B, GSTO1, EHD3, DMPK, DES, NEDD4L, FGF13, CACNA1C, ACE2, ADM, SCN3A, CACNA1D, MYLK2, CARTPT, P2RX4, BMP10, SCN11A, CDC42, MIR92A1, RNF207, GLRX3, GLP1R, ADM5, GPD1L,
MIR26A1, CAMK2D, EDNRB, SLC8A2, SGCZ, TACR3, FKBP1C, KCNH6, JPH3, ATP2A1, RNLS, GSN, KCNH2, EDN1, CAV3, CACNA1H, MYL7, GPX1, MIR448, CELF2, ACTC1, NOS1, SRC, PIK3CA, TH,
KCNQ1, ASPH, JUP, GJA1, TBX18, APELA, UCN, GATA6, ADM2, ATP1B2, TMIGD3, KCNIP1, BIN1, MIR200C, ADRB2, CACNA1G, STC1, KCNJ5, TPM1, MC3R, CACNB2, YWHAE, MYL3, SCN5A, S100A1,
NMU, EDN2, TNNI3, SLC8A1, CALM1, SCN9A, DSC2, HRC, SNTA1, CSRP3, NKX2-5, PDE4D, ADCY10, SLC8A3, SGCD, KCNJ8, FKBP1A, TTN, TBX2, PIK3CG, KCNJ2, GSK3A, TMEM161B, KCND3, ATP2B3,
KCNA5, SCN1A, KCNE5, KCNE3, HCN4, ADRA1A, KCNE2, MYH6, KCNN2, PLN, SCN3B, ATP2B4, KCNJ3, SCN2B, SLC1A1, ABCC9, GCH1, MYH7B, PPCS, ADRB3, POPDC2, MYH7, TNNI3K, APLN, PTPN1,
YAP1, OXT, NPPA, ACE, SCN10A, DSP, SPX, ADORA3, CHGA, TNF, ZC3H12A, JPH2, SPTBN4, HCN1, DNM1L, GSTM2, JPH1, ATP1A3, CALM3, TRPC1, MIR30E, SRI, NOX4, WWTR1, FOXN4,
CYP2J2, TRDN, SGCG, SCN2A, ADRB1, GRK2, PKP2, DLG1, HSP90AA1, SCN7A, TAC1, JPH4, GJA5, SCN8A, DRD2, TNNT2, CORIN, TCAP
